Gene list: abnormal femur morphology
Species: Mus musculus (genes given as human orthologs)
Database: Harmonizome dataset MPO Gene-Phenotype Associations
Description: any structural anomaly of the long bone of the thigh (Mammalian Phenotype Ontology, MP_0000559)
Link: http://www.informatics.jax.org/searches/Phat.cgi?id=MP:0000559
Set type: phenotype
Association: gene-phenotype associations from phenotyping studies of knockout mice
Measurement: association by various assays depending on phenotype

Genes (120):
ACAN, ACP5, ACVR1, AGPAT2, ANKH, BGN, BMP5, CCN3, CHPF, CLEC2D, CNN1, COL10A1, COL12A1, COL1A1, COL2A1, COL9A1, COMP, CSF1, CSGALNACT1, CST5, CYP27B1, DMP1, DNASE1L2, DRD2, DYM,
EBF2, EGR2, ESR1, ESR2, EVC, EVC2, FAM20C, FGF23, FGF9, FGFR3, FOXC1, FRZB, FSHR, GALC, GALNT3, GDF5, GGT1, GHR, GHRHR, GLI2, GLI3, GNAS, GPER1, GPR87, GSC,
HELLS, HOXC10, HSPG2, IBSP, IDUA, IFT172, IGFALS, IL10, IL6ST, INPP4B, INPP5D, IRAK3, IRS1, ITGA10, JDP2, KL, LEP, LEPR, LRP5, LRRK1, MC3R, MIR140, MMP13, MMP9, MSTN,
MSX2, NABP2, NBR1, NLRP3, NOS3, NPR2, OCLN, OSTM1, P2RX7, PAPPA2, PCOLCE, PCSK5, PHEX, PHOSPHO1, PIP4K2B, PITX1, POSTN, PRKD3, PRKG2, PTHLH, PTPN11, PTPN2, ROR2, RPL38, RUNX2,
SLC13A1, SLC39A14, SLC5A1, SMPD3, SOCS2, SOST, SP8, TBX15, TBX4, TGFB2, TGFBR3, THBS3, THRB, TNFRSF11B, TPO, TRAF6, TWSG1, VDR, VKORC1, ZMPSTE24
